abnormal phototaxis
Drosophila melanogaster, FlyBase phenotype annotations (phenotypic class, or the anatomical structure affected)

Phenotype that is any abnormality in phototaxis (GO:0042331). 'phototaxis' is defined as: 'The directed movement of a motile cell or organism in response to light.'

Identifier: FBcv:0000413
Synonyms: phototaxis defective
Parent terms: is a phenotype
Child terms with annotated genes: decreased rate of phototaxis (3)
Aspect: phenotypic class

Genes whose perturbation gives this phenotype (61):
- Nrx-1 (Neurexin 1): Nrx-1<Δ83> (adult stage) PMID:23352167
- heca (headcase): heca<6705> PMID:11978823
- Impbeta11 (Importin beta11): Impβ11<70> PMID:20392948; Impβ11<24> PMID:20392948; Impβ11<20> PMID:20392948; 2 more
- sd-4 (sd-4): sd-4<21> (somatic clone) PMID:14504225; sd-4<11> (somatic clone) PMID:14504225; sd-4<1> (somatic clone) PMID:14504225
- sws (swiss cheese): sws<1> (adult stage, progressive) PMID:26634819
- betaTub60D (beta-Tubulin at 60D): βTub60D<2> (recessive) PMID:11333234; βTub60D<10> (recessive) PMID:11333234; βTub60D<sk> (recessive) PMID:11333234
- Pph13 (PvuII-PstI homology 13): Pph13<hazy> (adult stage, progressive) PMID:27723419
- Gycalpha99B (Guanylyl cyclase alpha-subunit at 99B): Gycα99B<2>; Gycα99B<3>; Gycα99B<5>; 1 more
- babo (baboon): babo<9> (somatic clone) PMID:18054857
- Nmnat (Nicotinamide mononucleotide adenylyltransferase): Nmnat<2> (somatic clone) PMID:17132048; Nmnat<1> (somatic clone) PMID:17132048
- Kap-alpha3 (karyopherin alpha3): Kap-α3<17-76> (somatic clone) PMID:18054857; Kap-α3<16-8> (somatic clone) PMID:18054857; Kap-α3<D93> (somatic clone) PMID:18054857
- sli (slit): sli<k04807b> (adult stage) PMID:31606342
- inaD (inactivation no afterpotential D): inaD<unspecified> (adult stage) PMID:18171947
- cac (cacophony): cac<P73> (recessive) PMID:9649530; cac<H18> (recessive) PMID:9649530; cac<L13> (recessive) PMID:9649530; 3 more
- Sec15 (Secretory 15): Sec15<2> (somatic clone) PMID:15848801; Sec15<1> (somatic clone) PMID:15848801
- Vha100-1 (Vacuolar H[+] ATPase 100kD subunit 1): Vha100-1<5> (somatic clone) PMID:15907473; Vha100-1<4> (somatic clone) PMID:15907473; Vha100-1<2> (somatic clone) PMID:15907473; 2 more
- sd-9 (sd-9): sd-9<28> (somatic clone) PMID:14504225
- P37 (P37): P37<1>
- sd-8 (sd-8): sd-8<7> (somatic clone) PMID:14504225; sd-8<25> (somatic clone) PMID:14504225
- Atpalpha (Na pump alpha subunit): Atpα<00462> (recessive) PMID:9680312
- Timp (Tissue inhibitor of metalloproteases): Timp<28> PMID:10961449
- sev (sevenless): sev<4> PMID:18957224; sev<20>
- sd-10 (sd-10): sd-10<30> (somatic clone) PMID:14504225
- lovit (loss of visual transmission): lovit<1> PMID:31042461
- ine (inebriated): ine<MI05077> (adult stage) PMID:26713872
- sd-3 (sd-3): sd-3<26> (somatic clone) PMID:14504225; sd-3<23> (somatic clone) PMID:14504225; sd-3<10> (somatic clone) PMID:14504225; 1 more
- M6 (M6): M6<EY07032> (recessive) PMID:22762289
- sd-2 (sd-2): sd-2<16> (somatic clone) PMID:14504225; sd-2<12> (somatic clone) PMID:14504225; sd-2<29> (somatic clone) PMID:14504225; 1 more
- SNF4Agamma (SNF4/AMP-activated protein kinase gamma subunit): SNF4Aγ<loe> PMID:22970217
- Hdc (Histidine decarboxylase): Hdc<MB07212> PMID:26653853; Hdc<JK910> (adult stage) PMID:26923590
- sd-6 (sd-6): sd-6<2> (somatic clone) PMID:14504225; sd-6<15> (somatic clone) PMID:14504225
- slgB (sluggish B): slgB<1> (female); slgB<1> (male)
- ninaB (neither inactivation nor afterpotential B): ninaB<3> (third instar larval stage) PMID:19889630
- l(2)E22 (lethal (2) E22): l(2)E22<E22> (recessive) PMID:10581287
- Miro (Mitochondrial Rho): Miro<Sd26> (somatic clone) PMID:16055062; Miro<B682> (somatic clone) PMID:16055062; Miro<Sd10> (somatic clone) PMID:16055062; 1 more
- l(1)adl13 (lethal (1) adl13): l(1)adl13<1>
- cdm (cadmus): cdm<sd4> (somatic clone) PMID:14504225; cdm<sd6> (somatic clone) PMID:14504225; cdm<18> (somatic clone) PMID:14504225
- Vmat (Vesicular monoamine transporter): Vmat<SH0459> (recessive) PMID:19033154
- dlg1 (discs large 1): dlg1<S97-138> (adult stage, recessive) PMID:18171947; dlg1<S97-5> (adult stage, recessive) PMID:18171947
- Rh5 (Rhodopsin 5): Rh5<2> PMID:21525293
- P43 (P43): P43<1>
- sd-1 (sd-1): sd-1<17> (somatic clone) PMID:14504225; sd-1<8> (somatic clone) PMID:14504225; sd-1<13> (somatic clone) PMID:14504225; 3 more
- e (ebony): e<1> (adult stage) PMID:26713872; e<1> PMID:26653853
- hid (head involution defective): hid<GMR.PG> (larval stage) PMID:10934800; hid<110> PMID:21068723
- sd-13 (sd-13): sd-13<5> (somatic clone) PMID:14504225
- t (tan): t<10>; t<1> PMID:26653853; t<1> (adult stage, somatic clone) PMID:26713872; 1 more
- ort (ora transientless): ort<1> (wandering third instar larval stage) PMID:8592272; ort<1> PMID:18957224
- ninaC (neither inactivation nor afterpotential C): ninaC<5> (larval stage) PMID:10934800
- svp (seven up): svp<sd-22> (somatic clone) PMID:14504225; svp<sd-27> (somatic clone) PMID:14504225
- so (sine oculis): so<mda> PMID:10934800
- EndoA (Endophilin A): EndoA<EP927> (somatic clone) PMID:12196570
- ken (ken and barbie): ken<1> (adult stage) PMID:16879616
- lap (like-AP180): lap<sd-3> (somatic clone) PMID:14504225
- sd-11 (sd-11): sd-11<19> (somatic clone) PMID:14504225
- cpo (couch potato): cpo<2> PMID:1644278; cpo<1> PMID:1644278; cpo<v3> PMID:1644278
- ninaE (neither inactivation nor afterpotential E): ninaE<1> (wandering third instar larval stage) PMID:8592272; ninaE<5> (wandering third instar larval stage) PMID:8592272; ninaE<P37H> PMID:16049034; 4 more
- gl (glass): gl<60j> (adult stage) PMID:27723419
- CarT (Carcinine transporter): CarT<Del> (adult stage) PMID:26923590; CarT<1> (adult stage) PMID:26713872; CarT<2> (adult stage) PMID:26713872; 2 more
- l(1)adl3 (lethal (1) adl3): l(1)adl3<1> (heat sensitive)
- sd-14 (sd-14): sd-14<9> (somatic clone) PMID:14504225
- norpA (no receptor potential A): norpA<P24> PMID:18957224; norpA<P24> (larval stage) PMID:10934800

Further genes annotated to more specific terms (1):
- tadr (torn and diminished rhabdomeres)
